Organism: Saccharomyces cerevisiae S288C
Source: Gene Ontology annotations
Aspect: cellular component
Evidence codes: IBA biological aspect of ancestor; IDA direct assay; IPI physical interaction

Genes annotated directly (4):
- MGR1 (Mgr1p): part of, IDA PMID:16267274; IDA PMID:18843051; IPI PMID:18843051
- RCI50 (Rci50p): part of, IBA
- YME1: part of, IDA PMID:16267274; IPI PMID:18843051
- MGR3 (Mgr3p): part of, IDA PMID:18843051; IPI PMID:18843051; IBA

GO term: i-AAA complex
Protease complex of the mitochondrial inner membrane whose catalytic residues lie on the intermembrane space side of the inner membrane; involved in mitochondrial protein turnover. Contains a subunit belonging to the AAA family of ATP-dependent metalloproteases.
Identifier: GO:0031942
Parent terms: is a inner mitochondrial membrane protein complex
